Organism: Homo sapiens
Source: Harmonizome dataset GO Biological Process Annotations 2023
Set type: biological process
Association: gene-biological process associations from curated gene annotations
Measurement: association by literature curation

Genes (9):
- ACAT1 (acetyl-CoA acetyltransferase 1)
- FITM2 (fat storage inducing transmembrane protein 2)
- MLYCD (malonyl-CoA decarboxylase)
- NUDT19 (nudix hydrolase 19)
- NUDT7 (nudix hydrolase 7)
- NUDT8 (nudix hydrolase 8)
- SUCLA2 (succinate-CoA ligase ADP-forming subunit beta)
- SUCLG1 (succinate-CoA ligase GDP/ADP-forming subunit alpha)
- SUCLG2 (succinate-CoA ligase GDP-forming subunit beta)

Set: purine nucleoside bisphosphate catabolic process
The chemical reactions and pathways resulting in the breakdown of a purine nucleoside bisphosphate, a compound consisting of a purine base linked to a deoxyribose or ribose sugar esterified with one phosphate group attached to each of two different hydroxyl groups on the sugar. (Gene Ontology, GO_0034034)
Link: http://amigo.geneontology.org/amigo/term/GO_0034034
